Organism: Gallus gallus
Source: miRDB v6.0
Method: targets predicted by MirTarget, scored from 50 to 100; a score above 80 is most likely real

Predicted targets, score 80 to 90 (35):
- SPINT1 (serine peptidase inhibitor, Kunitz type 1)
- FEZF2 (FEZ family zinc finger 2)
- STK4 (serine/threonine kinase 4)
- ATAD2B (ATPase family, AAA domain containing 2B)
- PPP2R2C (protein phosphatase 2 regulatory subunit Bgamma)
- TMCO4 (transmembrane and coiled-coil domains 4)
- GALNT15 (polypeptide N-acetylgalactosaminyltransferase 15)
- ZBTB46 (zinc finger and BTB domain containing 46)
- APMAP (adipocyte plasma membrane associated protein)
- BEND4 (BEN domain containing 4)
- PPM1B (protein phosphatase, Mg2+/Mn2+ dependent 1B)
- DUSP27 (dual specificity phosphatase 27 (putative))
- SF3A1 (splicing factor 3a subunit 1)
- RBMS3 (RNA binding motif single stranded interacting protein 3)
- CFAP20DC (CFAP20 domain containing)
- AMER1 (APC membrane recruitment protein 1)
- NOL4 (nucleolar protein 4)
- TENM1 (teneurin transmembrane protein 1)
- COL22A1 (collagen type XXII alpha 1 chain)
- LPP (LIM domain containing preferred translocation partner in lipoma)
- TMEM271 (transmembrane protein 271)
- STRBP (spermatid perinuclear RNA binding protein)
- MAML1 (mastermind like transcriptional coactivator 1)
- ABI1 (abl interactor 1)
- SHF (Src homology 2 domain containing F)
- FGF6 (fibroblast growth factor 6)
- HNF1A (HNF1 homeobox A)
- PAX7 (paired box 7)
- HIP1 (huntingtin interacting protein 1)
- WDR43 (WD repeat domain 43)
- IL17REL (interleukin 17 receptor E like)
- KIF13B (kinesin family member 13B)
- AGRN (agrin)
- ATP5S (ATP synthase, H+ transporting, mitochondrial Fo complex subunit s (factor B))
- ATG3 (autophagy related 3)

Predicted targets, score 90 to 100 (11):
HSDL2, AvBD10, GINS3, NFIB, LRSAM1, UNC119B, CPTP, WNT11, MLLT3, VCAN, BAZ1B

Transcript models since retired from RefSeq, score 80 or more (24):
- XM_004935601
- XM_004936967
- XM_004940780
- XM_004947485
- XM_015278191
- XM_015280077
- XM_015280079
- XM_015280081
- XM_015280082
- XM_015280584
- XM_015280586
- XM_015281059
- XM_015282619
- XM_015283174
- XM_015283792
- XM_015288982
- XM_015289044
- XM_015292881
- XM_015293305
- XM_015296828
- XM_015296829
- XM_015297033
- XM_414415
- XM_417632

microRNA: gga-miR-456-3p
